Organism: Homo sapiens
Source: Enrichr library PFOCR Pathways 2023
Set type: genes read from a pathway figure of a published paper
Resource: https://pfocr.wikipathways.org/

Genes (24):
DVL2, CTBP1, JAG1, DLL3, MAML3, CREBBP, LFNG, DTX4, DVL3, RBPJL, NUMBL, NCOR2, DTX2, SNW1, PTCRA, PSEN2, NUMB, PSENEN, HES1, ADAM17, JAG2, PSEN1, MFNG, NCSTN

Gene set: PMC6895189 F4
Study: PMC6895189
